Organism: Danio rerio
Source: Alliance of Genome Resources disease annotations
Evidence codes: IEA electronic annotation

Associated genes (2):
- eftud2 (elongation factor Tu GTP binding domain containing 2): implicated via orthology, IEA based on EFTUD2 (Hsa)
- fgfr2 (fibroblast growth factor receptor 2): implicated via orthology, IEA based on FGFR2 (Hsa), Fgfr2 (Mmu)

Further genes annotated to more specific terms (46):
blk, dhodh, ednraa, ednrab, fgfr3, foxi2, foxi3a, foxi3b, frk, fyna, fynb, gja1a, gja1b, lck, llcp, lyn, myh6, myh7, myh7l, myhb, myhc4, myhz1.1, myhz1.1l, myhz1.2, myhz1.3,
myhz2, nolc1, polr1a, polr1b, polr1c, polr1d, ptk6b, rps28, sf3b2, sf3b4, smyhc1, smyhc2, smyhc3, specc1la, specc1lb, src, tsr2, yes1, yrk, zic3, zswim6

Disease: Crouzon syndrome
A craniosynostosis that involves premature fusion of certain skull bones. This early fusion prevents the skull from growing normally and affects the shape of the head and face. The disease is associated with mutations in the FGFR2 gene.
Identifier: DOID:2339
Synonyms: CFD1; craniofacial dysarthroses; Craniofacial Dysarthrosis; craniofacial dysostoses; Craniofacial Dysostosis; Craniofacial Dysostosis Syndrome
Parent terms: is a craniosynostosis
Child terms with annotated genes: autosomal recessive craniometaphyseal dysplasia (2); Crouzon syndrome-acanthosis nigricans syndrome (1); Freeman-Sheldon syndrome (13); oblique facial clefting 1 (2); Mandibulofacial Dysostosis (29)
